# GO0030854 positive regulation of granulocyte differentiation

Organism: Mus musculus
Source: miEAA, miRWalk GO mature

microRNAs (13):
- mmu-miR-9-5p
- mmu-miR-26b-5p
- mmu-miR-34b-5p
- mmu-miR-340-5p
- mmu-miR-199a-3p
- mmu-miR-181a-5p
- mmu-miR-24-3p
- mmu-miR-27b-3p
- mmu-miR-18a-5p
- mmu-miR-27a-3p
- mmu-miR-126a-3p
- mmu-miR-126a-5p
- mmu-miR-30c-5p
